Compound: NEFAZODONE HYDROCHLORIDE
Species: Homo sapiens
Database: DSigDB
Evidence: approved drug, PubChem bioassay activity

Targets (12):
- AR (androgen receptor): Potency 9.5205 uM; Potency 11.8832 uM; Potency 18.8336 uM; Potency 21.3138 uM
- CYP19A1 (cytochrome P450 family 19 subfamily A member 1): Potency 29.8493 uM; Potency 33.4915 uM
- DRD1 (dopamine receptor D1)
- DRD3 (dopamine receptor D3)
- ESR1 (estrogen receptor 1): Potency 7.4978 uM; ER Potency (uM) 8.09594 uM; ER Potency (uM) 18.8336 uM; Potency 26.6032 uM
- HTR2A (5-hydroxytryptamine receptor 2A)
- HTR2C (5-hydroxytryptamine receptor 2C)
- NFE2L2 (NFE2 like bZIP transcription factor 2): Potency 16.3601 uM
- NR3C1 (nuclear receptor subfamily 3 group C member 1): Potency 26.8325 uM
- SLC6A2 (solute carrier family 6 member 2)
- SLC6A4 (solute carrier family 6 member 4)
- TDP1 (tyrosyl-DNA phosphodiesterase 1): Potency 5.3091 uM; Potency 14.9631 uM
